Phenotype: mitochondrial transport: decreased
Species: Candida albicans SC5314
Database: Candida Genome Database phenotype annotations
Description: Import of proteins into mitochondria.

Genes whose perturbation gives this phenotype (1):
- SAM51 (Sam51p): null, homozygous diploid, classical genetics PMID:23151513
